Organism: Homo sapiens
Source: Enrichr library Rare Diseases AutoRIF ARCHS4 Predictions
Set type: genes associated with a disease
Resource: https://amp.pharm.mssm.edu/geneshot/

Genes (200):
ABCC1, ABCD1, ABL1, ABTB2, ACOD1, ACP2, ADORA2A, AHRR, AKT1S1, AMPD3, AP3D1, APH1A, ARFGAP1, ARHGAP31, ARHGEF11, ATP13A3, ATXN2L, B4GALT5, BAG6, BAX, BCL3, C1QA, C1QC, CAPG, CARM1,
CCAR2, CCL2, CCR5, CCRL2, CD163, CD274, CD276, CD40, CD68, CDC37, CEBPB, CH507-9B2.1, CHMP4B, CLCN7, CLEC5A, CLUH, CREG1, CTSB, CTSD, CTSL, CTSZ, CXCL3, CYFIP1, CYP1B1, CYP27B1,
DHX37, DOT1L, DRAM1, DUSP5, EHD1, EIF3B, EIF4G1, EPOP, ERF, FAM20C, FBXL19, FCGRT, FLII, FLVCR2, FSCN1, FTH1, FTL, GAA, GANAB, GATAD2A, GCN1, GNA12, GPR84, GRAMD1A, GRINA,
GRN, HNRNPL, ICAM1, IER3, IL1B, IL1RN, IL27, ILF3, INCENP, INF2, INSIG1, INTS1, IRAK1, IRAK2, ITGB5, KCNN4, KHSRP, LAMP1, LGMN, LHFPL2, LILRB4, LMNB2, LONP1, LRRC59, LSS,
MAFG, MAN2B1, MAPKAPK2, METRNL, MGAT1, MICALL1, MMP14, MMP19, MMP9, MOGS, MYBBP1A, MYO1E, MYO9B, NACC1, NCOR2, NECTIN2, NEK6, NELFB, NFKB1, NFKB2, NFKBIE, NINJ1, NIPAL4, NR1H3, NUCB1,
OGFR, OSGIN1, PDGFB, PES1, PFKFB3, PGD, PHRF1, PI4K2A, PIM3, PKM, PLAUR, PLCB3, PLD3, PLEKHM2, PPIF, PRRC2A, PTBP1, PTPN1, RAB35, RAB7B, RCC2, RELB, RNASE1, RNF19B, SBNO2,
SCAF1, SDF4, SEC61A1, SEMA6B, SEPTIN9, SERPINB2, SIGLEC1, SLAMF7, SLC15A3, SLC2A6, SLC39A7, SLC43A3, SLC4A2, SMG5, SNX9, SOCS1, SOCS3, SPHK1, SPSB1, SQOR, SRC, SRXN1, STAB1, SZRD1, TICAM1,
TJP2, TMEM51, TMEM63B, TNF, TNFSF9, TNIP1, TNS3, TPRA1, TRAF1, TRAF7, TRIM28, TRIP10, TSPAN33, TSPAN4, TTYH3, U2AF2, UBE2Z, UPF1, USP12, VAC14, VARS1, VCP, WDR1, ZC3H12A, ZDHHC5

Set: Frank Ter Haar syndrome
